Organism: Homo sapiens
Source: Harmonizome dataset Sanger Dependency Map Cancer Cell Line Proteomics
Set type: cell line
Association: gene-cell line associations by differential expression of genes across cell lines
Measurement: protein expression by mass spectrometry

Higher abundance (97):
CHMP6 CENPC PODXL DDX31 RBM27 TTN SPCS2 ACAD10 WRAP53 KRR1 AAAS MRPL10 PPAN DDX10 DEDD2 AATF DHX33 TRAPPC5 ECSIT STRIP1 POP1 LRRFIP2 DDRGK1 BCL7B MED21
BRAT1 MTX3 MAVS SRRM2 FUNDC2 NSDHL RNF214 SEC61A1 TWSG1 TSEN34 RNF149 PDCD11 PNPLA6 NDC1 SUMF1 MRPL21 NOM1 KRI1 LRP10 ANPEP POLR1E EI24 SYNE1 PCLO NGDN
RBM19 IVD CRNKL1 ASL CTDSPL2 SCO2 AKAP8 ESRP2 FOXRED1 MNAT1 MAP1S GFM1 LYAR DDX55 ACO1 SLC25A11 DDX54 USP36 AKR7A2 DDX47 TMEM205 GEMIN4 RFT1 RRS1 TRIP11
ITSN2 ALG1 RAB12 UROS INTS1 TJP1 RABAC1 MRPL34 PEX26 NOLC1 DHX36 DDX52 HTRA2 TRMT1L TAF6 GSK3A TRIM4 CHD1 XPO4 NOP9 CCDC93 MED20

Lower abundance (98):
ADISSP, AIMP1, AKR1A1, ARMC6, CCDC12, CCP110, CCT6B, CCT8, CDK12, CDK5, CDYL, CFDP1, COG5, CXCR4, DDX39B, DNAJC8, DZIP3, EMID1, EPSTI1, FERMT3, FN3K, GABARAPL2, GLO1, GOLPH3, GTF2F1,
HNRNPK, HSPA8, IFRD1, IMPA1, IVL, IWS1, KDM5B, KHSRP, KIFC1, LAMA1, LSM6, MAD2L1, MARK2, MED22, MED25, MIEF1, MSRA, MT-ATP8, MTMR14, NUDT16, PAAF1, PCIF1, PFDN4, PHPT1, PITPNB,
PLAG1, POLR2L, PPP2CA, PRCC, PRKAR2A, PSMA2, PSMA6, PSMB1, PSMB4, PSMB7, PSMD11, PSMD12, PSMD13, PSMD14, PSMD7, PSMD8, PTBP2, PTPN23, PYGL, RAN, RPA1, RPA3, RPL11, RPL37A, RTCB,
RWDD3, SEC23IP, SF3A2, SF3A3, SH3GL1, SH3KBP1, SKIC8, SNRPE, SNU13, SPRYD7, SSBP3, TALDO1, TBC1D10B, TIPRL, TRIP10, TUBGCP2, U2AF2, USP47, WNK1, XPNPEP1, YEATS2, YWHAE, ZNF207

Gene set: PEO1
Link: https://cellmodelpassports.sanger.ac.uk/passports/SIDM00472
